# negative regulation of interleukin-1 production (GO:0032692)

Organism: Mus musculus
Source: miEAA, GO Annotations indirect mature

microRNAs (24):
mmu-miR-124-3p, mmu-miR-24-3p, mmu-miR-344d-3p, mmu-miR-344e-3p, mmu-miR-369-3p, mmu-miR-374b-5p, mmu-miR-374c-5p, mmu-miR-384-3p, mmu-miR-410-3p, mmu-miR-466d-5p, mmu-miR-466f, mmu-miR-466f-5p, mmu-miR-466h-5p, mmu-miR-466i-5p, mmu-miR-466j, mmu-miR-466k, mmu-miR-466l-5p, mmu-miR-466m-5p, mmu-miR-466n-5p, mmu-miR-467e-5p, mmu-miR-467h, mmu-miR-511-3p, mmu-miR-669m-5p, mmu-miR-677-5p
